# positive regulation of fat cell proliferation

Organism: Homo sapiens
Source: Gene Ontology annotations
Aspect: biological process
Evidence codes: IDA direct assay

Any process that activates or increases the rate or extent of fat cell proliferation.

Genes annotated directly (1):
- PID1 (phosphotyrosine interaction domain containing 1): involved in, IDA PMID:16815647

Further genes annotated to more specific terms (1):
VSTM2A

Identifier: GO:0070346
Synonyms: positive regulation of adipocyte proliferation; positive regulation of adipose cell proliferation; up regulation of fat cell proliferation; up-regulation of fat cell proliferation; upregulation of fat cell proliferation
Parent terms: is a positive regulation of cell population proliferation; is a regulation of fat cell proliferation
Regulates: positively regulates fat cell proliferation
Child terms with annotated genes: positive regulation of white fat cell proliferation (1)
